GO term: 7-dehydrocholesterol reductase activity
Species: Mus musculus
Database: Gene Ontology annotations
Description: Catalysis of the reaction: cholesterol + NADP+ = 7-dehydrocholesterol + H+ + NADPH.
Identifier: GO:0047598
Parent terms: is a oxidoreductase activity, acting on the CH-CH group of donors, NAD or NADP as acceptor
Aspect: molecular function
Evidence codes: IBA biological aspect of ancestor; IDA direct assay; IEA electronic annotation; IMP mutant phenotype; ISO sequence orthology

Genes annotated directly (1):
- Dhcr7 (7-dehydrocholesterol reductase): enables, IDA PMID:11792727; IMP (part of cholesterol biosynthetic process) PMID:16636072; IEA; IBA; 1 more
